Gene set: Cerebral White Matter Atrophy
Species: Homo sapiens
Database: Harmonizome dataset DisGeNET Gene-Disease Associations
Description: The presence of atrophy (wasting) of the cerebral white matter. (Human Phenotype Ontology, HP_0012762)
Link: https://www.disgenet.org/browser/0/1/0/C4022735
Set type: disease
Association: gene-disease associations curated from genetic association studies
Measurement: genetic association by data aggregation from genome-wide association and other genetic association studies

Genes (19):
- ALG11 (ALG11 alpha-1,2-mannosyltransferase)
- ASXL2 (ASXL transcriptional regulator 2)
- ATXN2 (ataxin 2)
- CDK13 (cyclin dependent kinase 13)
- CNTNAP1 (contactin associated protein 1)
- COG5 (component of oligomeric golgi complex 5)
- CREBBP (CREB binding lysine acetyltransferase)
- DPM2 (dolichyl-phosphate mannosyltransferase subunit 2, regulatory)
- HACE1 (HECT domain and ankyrin repeat containing E3 ubiquitin protein ligase 1)
- HYCC1 (hyccin PI4KA lipid kinase complex subunit 1)
- IBA57 (iron-sulfur cluster assembly factor IBA57)
- PHGDH (phosphoglycerate dehydrogenase)
- PLAA (phospholipase A2 activating protein)
- ROGDI (rogdi atypical leucine zipper)
- SLC35A2 (solute carrier family 35 member A2)
- TBCK (TBC1 domain containing kinase)
- TRAPPC11 (trafficking protein particle complex subunit 11)
- UBA5 (ubiquitin like modifier activating enzyme 5)
- UNC80 (unc-80 subunit of NALCN channel complex)
